protein catabolic process, modulating synaptic transmission (GO:0099546)
Mus musculus, miEAA, GO Annotations indirect mature

microRNAs (3):
mmu-miR-19b-3p, mmu-miR-26a-5p, mmu-miR-301b-3p
